# peroxisome biogenesis disorder 13A

Organism: Caenorhabditis elegans
Source: Alliance of Genome Resources disease annotations
Evidence codes: IEA electronic annotation

A Zellweger syndrome that has material basis in homozygous mutation in the PEX14 gene on chromosome 1p36.

Associated genes (1):
- prx-14 (Peroxisomal membrane protein PEX14): implicated via orthology, IEA based on PEX14 (Hsa), Pex14 (Dme)

Identifier: DOID:0080487
Synonyms: PBD13A; peroxisome biogenesis disorder 13A (Zellweger); PEX14-RELATED CONDITION
Parent terms: is a peroxisomal biogenesis disorder; is a Zellweger syndrome
